GATA3 (part 4 of 4)
Homo sapiens, Harmonizome dataset ENCODE Transcription Factor Targets

GATA binding protein 3. This gene encodes a protein which belongs to the GATA family of transcription factors. The protein contains two GATA-type zinc fingers and is an important regulator of T-cell development and plays an important role in endothelial cell biology. Defects in this gene are the cause of hypoparathyroidism with sensorineural deafness and renal dysplasia. [provided by RefSeq, Nov 2009] (NCBI Entrez Gene Database, 2625)

Link: http://www.ncbi.nlm.nih.gov/gene/2625
Set type: transcription factor
Association: target gene-transcription factor associations by binding of transcription factor near transcription start site of gene
Measurement: transcription factor DNA-binding by ChIP-seq

Genes, continued:
H3C3, SLC2A4, LOC100132735, PRCP, DMXL2, SDSL, ZFAND4, GARNL3, PABPC4, MIR873, ZHX1-C8orf76, TECPR2, MTIF2, SLC4A8, LIPT1, BTN2A3P, AKAP10, SLC7A11, EGOT, PREPL, ATP1B1, SNRPA1, SNORD88B, ERBB2, HS3ST5,
CNIH1, EHMT1, CCNJL, HPN, SLC38A10, GPR88, PLK3, CD63, FBXO45, LGALS8, HEBP1, HYAL3, SH2D3A, BRINP2, CLHC1, ALDH3B2, BHLHE41, ABLIM3, VPS37A, CAPZB, ACSS1, INTS6, VSIG10, VTA1, PRELID3A,
SLC35E2A, METAP1, ALDH1A1, SMARCD2, NDUFA1, H4C16, ALDH4A1, ZNF430, FOXN2, EIF4ENIF1, AKR1D1, TUBA1A, CD81, GPR45, LPAR5, TMED1, EME2, TUBA4A, DDHD1, LOC100128288, ARL2, MIR4278, MYH1, MAP1LC3B, CST2,
NDUFB4, EPB41L4B, RPL36, PRSS55, SEMA3C, THRAP3, ZNF329, SAR1B, CBX4, FDFT1, GCKR, GALNT7, ACVRL1, NFIB, PCM1, PTPN3, KIAA1671, ANKEF1, OR10K2, ZEB2, ZC3H13, TGFB3, B3GNT3, OSTC, ANXA1,
HADHA, ST6GALNAC5, ATP2B4, TNRC6A, PRRC1, SGCD, MCEE, CACYBP, ELOVL4, TSG101, KIF24, TMEM45B, MACC1, SLC35A2, RPL8, TP53I13, PIGX, ANXA2R, SLTM, MTMR12, GCDH, ABLIM1, SCUBE2, FBXL14, SPATA42,
MIR933, CLCN3, PLA2G12A, PSMA2, ARMC1, MIR548O2, NOC4L, SNORD115-47, WDHD1, PRPSAP2, FBXO22, NBR2, SLC35F5, FGF12, TRIM6, STAG3L4, OTUB2, NIBAN1, BRAT1, APIP, SNAP25, SORL1, COL4A5, NAB1, PIGK,
NF2, HP1BP3, FGD3, NKIRAS1, QRICH1, CAMK1G, BICDL1, MBD6, TMEM242, TNFRSF12A, PSMB10, GDE1, CYB5R5, DPT, ZNF277, ZNF252P-AS1, SPOUT1, PEAK1, EXOC4, CHD6, RAB21, RALY, PPP1R15A, HPGD, NCBP1,
MIR3185, HIBADH, SCAF8, SENP5, FOXN3, ATP7B, KRTAP2-4, MACROD1, CCDC78, CFAP90, HERC3, LAMTOR1, IDH2, PTOV1, RBMS1, MIR425, ZNF230, GFOD2, PITPNM2, BCL11B, DRAP1, NDC1, CLCN6, OR9K2, PTPN13,
FERMT1, FANCF, HTRA2, PTEN, DDX20, ADIPOQ, GTF3C4, RUFY3, RAB34, NAMPT, EEF1AKMT2, ANKRD31, SLC26A8, PPP1R27, MIR4650-1, BORCS8-MEF2B, STRADB, HTR4, IFRD2, BLVRB, CSF3, SNX3, KCTD20, CDK16, FAXC,
TBPL1, RBM17, KYAT1, USP24, LIG4, ZNF582, GPN2, MLLT6, POLR3G, SHOX2, DCXR, LAGE3, ZNF669, SERPINA6, CCDC85A, GUCA2A, STK35, BAZ1B, ISY1, PPM1G, FLJ31662, LRRC27, TM4SF20, SLC35D1, RARG,
POFUT4, LRRC18, MRPS27, RHOJ, CCNF, PCDHGA7, ING2, TOMM22, COL6A1, PRDX6, WDR11, SLC30A4, RPL9, SNORD103C, LENG1, RPS3, RNF19B, STT3A, RABEP2, EVPLL, RPL12, SMPD4, MYB, RHOBTB1, MBNL1,
BSN-DT, DEGS2, ZNF93, ATXN1, AFF1, MIR545, PCNP, PWWP2B, FST, HAND2, PFDN4, SLC7A5, DAPP1, MIR4636, ARHGAP12, UBA5, SCMH1, KHDC4, TFPI2, RBM27, ZGPAT, SMG7-AS1, NUDT21, RRP8, USHBP1,
ITPRIPL2, OR1I1, RAPGEF2, RAB35, POM121L12, RCHY1, FLRT3, LOC344967, CFTR, CISD1, SNORA44, PEAR1, ICOS, VPS11, MIR184, SNRPG, SPRED2, CNOT11, DIDO1, ZNF491, DAOA, ORAI3, TTC4, FDX2, MIR4511,
GSPT2, SHISA9, RFT1, FKBP3, GABPB1, FTX, KRTAP5-10, MAP3K8, N4BP3, CSTF1, SNORD79, IFT43, MSC, TM9SF2, ZNF655, PLEKHD1, UBE2Q2P1, SPTSSB, RAB5IF, CEBPB, BCCIP, ZNF236, FBXO16, KCTD18, HMGB2,
CEP76, POU6F1, FKBP14, ZBTB44, DPYSL2, MATCAP1, HBP1, SCYL3, MIR3131, ZBTB10, IQCE, DEPDC4, CPAMD8, LIN52, CYP3A43, SDHD, UBTD1, PTPRG, GOT2, SCARNA2, ZNF623, VHL, C18orf32, AIFM2, PFDN1,
CCR10, ARCN1, ETFA, LARS2, COL3A1, TRDMT1, SP6, IRF2BPL, EPHA2, STARD7, AP2B1, GOLT1A, ILK, CLDN24, CMTR1, MIR4666A, HYAL2, GGA3, LOC646862, BRPF1, SLC20A2, NGRN, MIR3153, SIRAL1, URB1,
TNNI3, GNAI3, CHGB, CHMP3, EIF5A2, NRSN2, DCAF5, CD58, CEBPE, SLC35A1, GTF2IRD2B, EIF3A, LMNTD1, FAM234A, SPATA33, ZNF205, NCK1, ZNF300, FBLN5, PLAC1, SDCBP, BBS10, SNORD88A, CCND1, WDR35,
HYPK, ARMC3, RBM4B, HID1, TSEN2, ZMAT4, EPOP, ZNF266, EPS15, ARL5C, RPL5, PEG10, HTR1D, MAB21L4, ACOX3, KNL1, MIR3140, ZMAT1, PLEKHA8P1, EIF2D, LARP4, TMPRSS4, FRAT2, KCTD5, DLEU1,
BTN1A1, UBALD2, ZBTB7A, TBC1D10B, XKRX, CC2D2B, LMOD1, MRPS33, CTSA, B3GAT1, RBBP6, RABGAP1, MIR2277, RCAN3, GUCA1C, KHK, OIP5, LOC100132891, ANKIB1, CEACAM6, LINC00477, GLI4, LMBRD1, SULF2, MRM3,
ZPBP, MIR3661, ZNF747, FGF14, C9orf152, RAD21, MAPKAPK3, GABPB2, RIN2, FIBP, ALDH9A1, MIR4492, S100A3, MED4, PRXL2A, STAU2, HMCN1, KRT23, BOK, SVOPL, CTSH, DUSP4, EPHX1, HYOU1, ERLIN2,
KLHL20, SYK, WRAP53, ZFP14, PCF11, SLC9A1, TOR1B, SFMBT2, NMU, WIPI1, C1orf220, GSPT1, PRMT5, FAF1, ZNF251, SCRT2, UBLCP1, RMRP, ABITRAM, H2AC16, FAM221A, OGN, TPM1, PPP1R14B, TEDC1,
CHD9, NDUFB9, PUS10, MRPL33, CAMSAP1, TEC, PTCD1, MIR2116, MGC72080, LOC283299, PLEKHJ1, CCDC7, FAM220A, CCT8, NHLRC3, RNASE4, PGS1, ACSM6, RITA1, STX19, COXFA4L2, SPATA46, LINC00426, PHLDA1, CITED4,
HSPB2, MAGI1, MIR7-3, MSRA, S100A13, SARAF, SNORD102, NR3C1, PIGA, TADA1, COMTD1, MIR3605, UPK2, BEND3, HAVCR1, AHI1-DT, N4BP2, BOK-AS1, DDX50, TMSB4X, GGA2, TSACC, ARL15, ZNF25, FAM20B,
TEF, CCDC169, CFAP263, PCDH9, SNORD72, GALNT12, ZNF226, ANGPTL1, IBTK, KPNA4, ABCB6, SEMA4B, DCAF13, EPHB1, SPHK1, CCDC138, PNMT, PIP, GTPBP2, SNORD22, GABPA, CRISPLD2, SLC25A21, THAP6, HACD4,
CHEK1, SYNPO2, ZNF785, SLC7A2, DNAH12, GAREM1, ADD1, MGRN1, RNF138P1, OR2B11, PCYT1A, ZNF521, KIF3B, CEP170, SPARCL1, HECTD1, CROT, WDR90, COX18, UBQLN1, ZNF354C, KIN, CDCA7, SYNCRIP, FTSJ1,
TCTA, MIR3191, MEIOB, FYN, RIC3, ANKRD10, HELZ, TEX9, GAS2, MLXIP, JOSD1, LOC100286922, KCNK1, SIAH2, MIR663B, ZC3H18, FLJ46066, THSD7A, FBRSL1, ZNF799, FHIT, ZNHIT6, KLHL9, SEM1, PHKB,
FLVCR1-DT, GCNT1, SRSF2, KLF7, MIR4654, RCN1, IKBKE, GTF2A1, TSKU, ZC3H12C, B4GALT7, ANKRD13D, FAM91A1, PHRF1, H2AJ, SKOR1, SLC26A11, NDUFAF6, SHB, FKBP5, SLC5A3, RRP36, TMEM132A, TMEM185B, PDS5A,
KIF26B, EML6, CCDC57, EPC1, PARPBP, TRIM45, HINT3, CFAP52, TKFC, PPP1R3D, KIAA0930, MARCHF4, NIPA2, RSBN1, MIR1322, MICAL2, HTR1A, TRUB2, DNAJB8, BCLAF1, POMT1, ST3GAL1, MSTO2P, FHIP2B, VTN,
MAD2L2, SLC4A1AP, ACTR1B, GCLM, LINS1, FAM76A, MAPK4, HSPB3, QTGAL, ERCC4, ZNF513, DNAJC11, ARHGEF19, ETF1, ANKRD13C-DT, MDM2, LOC100506274, ZNF343, NBPF1, MTOR, FASTKD2, PSAT1, ZDHHC4, MGST3, FOXO3,
RASGRP3, TMA7, NT5DC2, TAX1BP3, WRNIP1, ADAT2, SUGT1, MAD2L1BP, MRPL37, NXNL2, LINC00589, SEC14L4, LOC100507346, SNORD58A, PCGF1, MCRIP1, ZFPM1, DNAJC16, KDM1B, U2SURP, OR13J1, TRIP12, STAG2, ASCL3, C20orf141,
SOS1, NHP2, PRPF31, FUT8, RNF135, COLEC12, PZP2P, DNM1, MMUT, GNA13, FZR1, HACL2, ENPP5, CLCN2, PDE4D, CLDN4, DUSP16, IGBP1, HPVC1, UQCC6, SNORD19, C7orf25, PIK3R3, CREB3L1, SIX2,
RAB39A, SPRED1, NEDD4, GNRHR2, MIR324, NAA25, FAU, CACUL1, MUC5B, SNX6, CEP15, LANCL2, RNF223, GRM8, OTOP3, PSCA, LRCH1, LOC100287944, SERAC1, SF3B1, BRD4, NEXMIF, ZNF587, PAFAH2, MIR1260B,
SPMIP5, GALNT13, SPEN-AS1, TOR4A, PI15, PRSS23, FLRT2, ATP8B2, LOC100270804, TUBGCP3, DLD, ATP5PB, CENPS, ARHGAP24, MTCL3, CCDC86, KDM5B, HSP90AA1, MTURN, SULT2A1, SRP14, ATP23, ZC3HAV1, COIL, DHX36,
FLJ22184, MIR589, BTBD1, SIPA1L3, SEMA3A, ANKRD28, H2AC13, RPGRIP1L, ZNF672, TMEM64, SLIT1, RAD51B, MAZ, RUNX2, PHF23, DDX5, ABCA4, NPAT, SPATA17, AGO3, OAZ2, SLC12A6, RARRES1, SCARNA6, VAPA,
AKT1S1, FMR1, SRRD, USP20, ASB3, DDIAS, RAPGEF4, GFUS, GLIPR1L2, DYNC1H1, MAST1, FFAR3, UGT2B7, TMEM167B, FBXO31, RRH, NBAS, SNORA16A, GTF2A2, TRPM7, CERS5, RAB11FIP3, LINC00347, VTCN1, STAM,
F11, SMNDC1, DUSP2, LOC100506713, IMMP2L, NDUFA7, TMEM259, ZC3H8, HRH1, RAB11A, TMEM87B, BACE1, CENPT, MPP4, FAS, AP4S1, ETNK1, CDK11A, TAF11, POLR1A, RBL1, CEMIP, TECR, SLC6A4, CAPS2,
GOLM2, DSTNP2, CDK12, PTGES, PKIA, PHACTR4, RNF32, CD82, LINC03040, BLID, C2CD4D, ALG3, CRIP1, LOC400654, AGT, MIR3655, NXPE1, GEN1, CAP2, ACVR2B, DNAJC19, RBM24, GNAQ, PDE4DIP, BDP1,
R3HDM2, SNX21, CLN8, MIR3142, DNMT3B, MCC, CDKN2A, XBP1, DNAJC3, NOXA1, XAF1, MIR543, MAP1S, IGFBP1, COL27A1, NCDN, TXLNG, MT1A, NMI, LINC02210, BRICD5, EIF2B5, OASL, MAP1B, PARP1,
B3GNT6, NSUN6, ZNF91, DTL, TPBG, FOXRED1, PCNX1, ZNF260, SNORA80E, CCNT1, ABCB8, NR0B2, CLCF1, BKGD, COX7B, KLHL11, FRMD5, HIKESHI, BAZ2A, CDC123, ABCD3, IFI16, CAPN6, CEP55, OSMR,
DAB2IP, EXOC3L1, DDX19A, MED12L, SNORD44, TMOD1, CWC27, MAP4, CNPY1, INTS12, MTF2, NLGN1, SNORA7A, QPRT, CCDC180, CCDC83, SRA1, FAM43A, DIAPH3, INHA, COG4, TMEM44, BCL3, NFKBIB, MRAS,
CELF1, NALF1, ACAD8, COA4, PPP1R3B, BANF1, SLC30A7, HEXA, GOLGA8A, XAB2, TRMT1L, MIR769, H3C1, PCDHGA9, PTGES3, SLC22A5, OR4M2, RAD1, MRPL49, CCR1, PTPN11, UFL1, MRPS22, SF3A2, NFATC2,
KDM4B, GREB1, ATAD3A, CFLAR, TUBA4B, API5, ESCO1, SLIRP, ULK4, HGFAC, LINC00486, FBXO21, CDT1, ZNF552, ATXN1L, GSTP1, DPH6, TMEM150A, TP53BP2, CRKL, PPM1D, CYP1B1, GYG1, RRP1B, WDR6,
MIR205HG, ADAM12, BCL6, KLHL28, AREL1, ZNF611, HDAC4, CCDC13, MAGI2, VDAC3, PPARGC1A, CAPN8, BDKRB1, SH3D19, MRPL38, DZIP3, ZNF345, LINC00410, TRIM23, MIR4803, MIR181C, H2AC8, EIF2AK3, SERP1, KRTAP2-1,
TNPO1, ITGA3, CDC42BPA, ZBED1, SCN8A, ZNF165, NANS, SLC71A1, ZBTB40, ZNF22, KBTBD7, ATP6V1G1, SYT14, MAP7D1, ENTPD4, ACE2, UBE2A, LOC374443, RPIA, FKTN, MATN3, HMGN2, FUT2BP, MIR550B2, POLR1B,
BUD13, ZNF32-AS3, ZNF827, WDR75, SLX4, ZNF639, MIR23A, APOC3, SCGB1C1, SNHG8, NKAPP1, WDR88, ZNF410, ADAMTS6, SELENBP1, DCDC1, BPTF, BAZ2B, GNPTAB, SAP18, SIK2, ARFGEF1, KIFC2, ZSCAN2, NEUROG3,
RNF216P1, C19orf48P, ZRANB2, ST7-OT4, INO80E, STARD4, ADCK5, TEFM, RNF126, CBX1, DHX8, LINC00184, LMO4, PLXNA4, KCNE3, BBOF1, ZNF195, H4C5, PHPT1, TMED5, CPLX2, ENOX2, GOLGA4, RPLP1, ITGA5,
FES, RAPGEF1, DCANP1, ARFIP1, VPS26C, ERBB3, PI16, MRPS35, ARHGEF38, SIK1, PGBD4, LINC00272, MZB1, ERN1, AMFR, KDM6A, SGCE, ETV7, PHF12, RBP3, MMP2, MADD, GBP4, QPCT, KMT2D,
RFWD3, PHC3, MIR3926-2, TSSK3, SH3YL1, ZNF628, ACTG1, H3C7, ST8SIA4, DNAJB12, CCDC121, PPP6R1, IDH3B, ADAMTS16, TRAPPC8, DMAC1, ZNF416, NDUFB2, SIKE1, NDUFB11, DHRS3, SIGIRR, ANG, CIBAR1P2, PMFBP1,
ZNF302, PPAN-P2RY11, BEND5, RPL17, CNOT6L, GMPS, TMTC3, CAB39L, UGT2B4, MCRIP2, HSD17B7, LINC01600, ABCA12, ZNF668, MIR22HG, FBXL5, BICC1, TP53INP2, H3C10, GK5, FRMD4A, SLC25A6, GGA1, SPCS2, PCDHB13,
MINPP1, TMEM147, MIR3622B, CEP164, OSBPL10, KIAA0087, CSAD, ACSF3, DPYSL3, NUP54, TSPAN18, RHOF, KAAG1, WWC3, ANK3, HOXB5, ANKRD30BL, RPS28, NHLRC2, THAP1, MAB21L3, LACTB2, ZNF292, CRYZ, HGSNAT,
CIITA, CREBRF, MIR4690, ESR1, FAAH2, MTERF1, LOC440028, ANKRD16, PSMD2, SNORD24, TNFSF4, PAX2, LOC100130950, PRRG2, AHNAK2, POLD3, PIGM, HSPA5, MIR937, C11orf96, XPA, TMEM230, ALKAL2, TM4SF19, TIMM17B,
EHF, FJX1, C17orf58, COQ5, PHF6, CIPC, HCFC1R1, MIR100, ZNF274, GET4, ST6GAL2, STK36, SNORA13, PPP1R14A, LOC100294362, SNORD18B, RAB11B, GSX1, KCNJ13, RHOBTB3, TMEM86A, PCDHAC1, PCNT, GAR1, SELENOM,
SRSF3, ERH, SUSD1, NIPAL2, MAN1A2, AK2, ARHGDIA, PIGG, MIR30A, MBIP, NSMCE4A, MRPL20, LOC100130880, MYOM3, PCDHA1, MUM1, PLPP5, PEX12, OTUB1, DUSP1, ZNF512, MIR99A, SGMS1, OVOL1, NT5C,
CYBRD1, TFDP2, TAF3, KDELR2, NACA, RELA, GRIK2, BRINP3, FAM177A1, FLVCR2, HRK, THOC7, BNIP2, GNL3L, FBH1, ATG4C, CSTB, TUBB2B, TRAPPC6A, BASP1, SLC35F2, DCBLD2, MAT2B, MKKS, CBX5,
SNORD30, XPO6, MIR3189, ACTN1, SLC35C1, UNC5C, SH2D4B, SNORD114-22, SVIL, CD177, CLVS1, SLU7, ALKBH5, ADAM8, AFMID, FMR1-AS1, TXNDC11, ACY1, CTNNBL1, NDUFB6, MRPL58, WDR20, FAM47E-STBD1, FRG1, ZNF202,
LOC100379224, ZNF536, TXNDC5, DHFR2, HNRNPM, BSDC1, TWIST1, RNASE12, MAB21L1, VDR, EFCAB11, TGIF2-RAB5IF, REV3L, MRPL47, PRDM5, ZSCAN25, PPP4R4, NUPR1, HNRNPR, OXGR1, SNORD105, HR, MMP17, ZNF337, ZSCAN32,
DAG1, HSD17B12, DNM3OS, KRT80, ARMCX5-GPRASP2, BLCAP, KLC1, LOC388942, ERF, CASP7, PXK, COL11A1, SYT1, ACBD6, SENP7, GPD1L, PDHX, AUP1, HPRT1, MIRLET7A1, ABCF3, PER3P1, ZNF229, FAS-AS1, NEK2,
CASKIN2, HSPBAP1, IGFBP3, LAPTM4A, PKN2, SSU72, DRC8, ERVFRD-1, TBC1D2B, DNAAF11, MIRLET7A2, LAMA3, FAM201A, BCL7A, CHD1, TMEM179B, AGFG1, DEDD, IL7, ISOC2, CEP112, STT3B, STON2, TKTL2, ODAM,
STARD10, MIR3151, ARHGEF2, FAM217B, LOC653486, MRE11, PEX39, OR6P1, SPOPL, MORN3, CHD3, RBM12, SNORD43, RUBCN, DEPP1, GABPB1-IT1, ARMC2, BUB1, AGXT, DEAF1, LRRC23, GPC1, MAP3K3, MNS1, STC1,
WDR33, MCM5, TDG, KPNA2, VOPP1, WWP2, SLC25A32, SNORA19, ENSA, SNX24, UCKL1, ZNF708, CLCN4, MIR320A, SLC39A10, TBC1D7, SSH3, E2F5, ENKD1, PAXBP1, H4C3, DHFR, NHSL1-AS1, TMUB2, SHMT2,
KLF5, EID3, ATAD2B, SNORA61, PRR15L, PRSS41, DNAJC13, SUPT5H, CFAP20, ZFP28, TMCO6, LINC01465, SLC49A4, PYDC2, FAM86C2P, STIP1, RHOG, CENPN, HDIP1, PRMT6, ARHGAP26, CD99P1, DHCR24, POGK, ZNF559,
ATP6V1G2, RBM41, SRPK2, ZNF7, RARS1, ZNF285, HSF2, ZSCAN31, TMEM109, PWP1, NOM1, VPS36, LASP1, RBM14, NDUFAF1, TPX2, NR1D1, C17orf75, MIDN, RND1, CNN3, PLPP2, DNAJC14, EVX2, GPR6,
MIR4738, DISP1, MAPK13, AGAP11, KBTBD6, SYT5, HACD1, GUCA1B, TMEM72-AS1, TM2D3, PDCL, SNX16, IGFBP5, EFL1, GRHL1, ELAPOR2, PELP1, FBLIM1, LOC145837, SRFBP1, ERCC6L2-AS1, PDGFD, SNX19, TMEM233, WFIKKN2,
PCLO, RPL28, DOCK4, SETD5, UHMK1, HOXB4, MAPKBP1, TRMU, MCM8, ARHGEF26-AS1, POR, CCDC117, UBAP2L, B3GALT5-AS1, NECAB3, CHURC1, MAT2A, PRR7, SLC25A36, IFNK, SFRP4, EIF4EBP2, ERCC1, STIMATE-MUSTN1, PDZD8,
UBE4B, ZNF219, OCRL, ASIC3, WARS2, NOL7, ANP32E, ZNF17, SNRNP200, AKTIP, HIF1AN, ZNF880, KBTBD2, CCDC174, BCAR4, CEP95, SESN2, MRPS31, ARHGEF7, POPDC2, SF3B5, PLXNB2, TSPAN4, TRIM72, KRAS,
STK25, ZSWIM6, ELK3, ZNF555, SULT1C4, ACAD10, C9orf78, COA8, SENP1, CLCN7, NOCT, SPRY2, ABCA15P, ARPC5, MARCKS, GPR107, CHI3L2, ISY1-RAB43, LOC100130691, MIR375, DNAJB1, MED30, PLG, RNF10, PSD3,
TRAP1, COPS5, DR1, E2F4, SMIM8, MIR4479, LINC00173, SNORA80A, STYXL2, ADGRE5, CMPK2, CPD, PICALM, POLR1F, SDHC, PRKRIP1, KIF5B, ABHD18, JPH1, CCDC88A, SNX18, MRPS25, B3GLCT, PHOSPHO2-KLHL23, TCEA2,
ZNF503-AS2, ESF1, MYT1, SPIC, MIR3909, ZNF503-AS1, BTBD8, NHLRC1, TOP3A, BTBD10, PROCA1, CNTN1, ERGIC2, MED19, ZC3H6, PLSCR1, PHIP, AKR1B10, RPL7, MIR17HG, FLJ13224, GLUD1, EFCAB10, MPP3, LRRFIP2,
MRPS2, SLC6A6, CSF2, GPC5, VTRNA1-3, MFAP3L, B3GNT1, CENPBD1P, ANKRD34A, KDM3B, CCDC106, CCDC30, SMU1, TBC1D22A, HNRNPK, CFAP45, ABCG2, CIRSR, DTWD2, ELAC1, CLEC2A, ZNF823, ZNF366, CLPB, INTS13,
EXOSC9, NDUFAF4, SNORD15A, MIRLET7F1, GMPR2, TSPAN33, POC5, PDIK1L, RGPD5, GEMIN4, CTNS, TYW1B, TMEM239, CLTRN, AUTS2, MYCBP2, MIR558, DNAJB4, XIAP, MIR4715, SLC39A6, LOC145474, TMEM120B, PKD2L2, HOOK3,
RAB10, ABCA1, XYLT1, SEMA4G, TIMM13, TM4SF19-DYNLT2B, LLGL2, TRPC7, TK1, GAS5, ATP5MK, HMMR, SEPTIN2, GEM, PIP5K1A, ZNF843, PITX2, ZNF354B, GTF2H1, P4HB, ZNF76, SPAG6, RPLP0P2, SH3GL1, CFLAR-AS1,
ORMDL2, DPY19L3, TUBB4B, BLOC1S1, DLX3, SYNJ2, ARMC7, LOC100289650, GDF11, ST6GALNAC4, RALGDS, CHRD, RNF214, MIR4718, ZNF174, PXDC1, GRAMD1B, PNISR, SNORD59B, TUBG1, C1orf87, CYP20A1, FSBP, SDE2, GPSM2,
MMP15, CCDC71L, CLEC4C, SAFB, ACO2, SAV1, TAB1, PIGZ, DARS1, CXCL9, AGR3, RRM1, MIR1205, ZNF766, HNRNPL, RPL24, UBE2K, ZBTB21, PHF20, NOL4, CYB5B, ALPK1, SFXN2, NPAS4, SLC25A30,
GALNT9, RGS5, STK11IP, AVPR2, SENP8, FCRLA, ZNF77, AZI2, ZCCHC17, MFAP1, VEZF1, DCPH1, MEA1, RNF167, CRISP3, SNORA71E, CLDN20, KLHDC10, MIR150, IER5, GRM3, FEZF1, KIFAP3, SURF1, SPATS2,
GEMIN8P4, MIR4742, YBX3P1, EPN1, ZNF428, PARP16, STX6, MGC2889, SPAG16, MTMR1, LMX1B, CIBAR1-DT, SHROOM3, CASP6, NUMBL, ZNF223, LONP1, RSPH14, ARL6IP4, TP53I3, GTF2I, IRF3, DYSF, DHX30, NDUFB7,
CLIC4, MLH1, EPHX2, CGAS, TRAPPC2L, ODC1, NUDT4B, DUSP5P1, GZF1, LTAP1, IDI1, CFAP57, N4BP1, HNMT, SLC35E1, IRAG1-AS1, EFHD1, IL22RA2, MAPK1IP1L, RUNDC3B, LOC728175, PTDSS2, RBM14-RBM4, PKD1L1-AS1, UBR5,
MRPS26, FGFR1OP2, H3C2, SREK1, DICER1, ID4, MDM4, BCAS2, ZSWIM8, DCDC2, BARHL1, FGFBP3, PHF21A, TASOR, RNF139, GATA6, RCCD1, MIR186, CENPP, ACSL3, PGGT1B, CREB3L2, TMEM17, CRYBB1, CPQ,
LINC01558, NMT1, AMOTL2, EED, APH1A, H4C4, CYB5A, MYOT, PKN3, RPS6KA5, RETREG3, ELMOD2, COL19A1, CAMTA1, CDH1, NOP16, DNAJB6, ADAMTS9-AS2, UBFD1, DHX37, GDPD1, ZFP3, ZFAS1, TMEM203, LCMT1,
ENC1, NDST3, PRKAG1, PRELP, EML5, ARHGDIB, TNK1, PFKFB3, IFNGR2, DBNL, MRPS5, FRZB, NEXN, FRMD3, HNRNPA0, YES1, SNORA70, NAA40, LOC647323, NFKBIZ, PLD5, MIR450A2, MIRLET7C, SSR2, NECTIN3-AS1,
RBMS3, VPS28, MOSPD3, AP3B1, SH2D4A, WDR3, UTS2B, RDH16, DENND1A, GTPBP10, NR3C2, FAM131A, ZNF22-AS1, DENND1B, LMNA, C12orf43, SHD, ATP11B, ATM, DDOST, RPL31, H2BC8, CAMTA2, ZNF84, STIMATE,
PLPP6, TOMM34, USP22, CCDC190, DYNLT1, HPS6, ARSJ, MIR181A2HG, WWC2-AS2, CFAP221, ZNRF2, CALM3, JUNB, COL4A2, TP63, NDUFS7, SCNM1, CRELD1, SLC38A6, PPP1R2, ABTB2, MAJIN, PSTK, COQ4, ANO5,
TNKS2, M6PR, MIR4255, MYOF, ITGB1, MSMO1, KLHL38, CCDC15, IL4I1, USP36, CFAP69, LOC643770, FAM53C, EXPH5, PAPPA, RPL19, SYAP1, DNAJC25-GNG10, NLRP9, PKM, PDCD11, BCL7B, FAM169A, PCID2, OPTN,
DENND4A, FBXL9P, PDIA4, TNK2, BCAS3, SNHG32, FAM124B, UBE2B, UBXN10, SLC39A13, AFDN-DT, WFDC13, DALRD3, SFSWAP, CENPU, ZC3H14, TMEM167A, HHAT, GORASP2, RAB5B, SNX13, CETN3, RHBDF1, SNORD97, VPS9D1,
UBR2, LRATD2, DYTN, TRIM33, MIR646HG, CXCR6, RTCA, C2CD2L, LYPLA1, MIS12, GFM2, SLC30A5, GCH1, KRTAP4-11, MROH6, CAP1, STX10, SNORA31, PLS1, NADK2, ATP6V0C, BLTP3B, PSD, AP1AR, TRIM32,
LOC283922, MRPS18A, PEX11B, RAC3, ABCC13, MIR3179-1, MIR3179-2, UBR3, AKIRIN2, SNORD55, CIART, PYGB, RPS16, HSPA9, C1orf56, CA12, ARIH2OS, ZNF652, LOC440700, DEPDC7, BUB1B, ACRV1, RSRP1, S100A11, LCN12,
S100A10, LOC730101, VMAC, MDH1, ZNF26, ARL2-SNX15, PRKAB1, SSH1, LDHB, LAMP1, FAAP20, EPCAM, STX16, NCCRP1, CPA3, MIR4449, MALT1, PTP4A3, SLC11A2, H3C6, GDF15, SBDSP1, MT2A, CHMP4C, HLA-DRB6,
NAPG, NECAP1, MIR548H2, HIRIP3, VBP1, CASP9, DOT1L, MIR4471, MIS18BP1, LARP1B, MANSC4, ATL1, MALAT1, HAUS5, BHLHE40, AGPS, IPO7, ECM2, COX16, FAM186A, GSTO1, SLC35B4, MIR4797, EBNA1BP2, HADH,
KAT2B, NARF, CHRNB2, SLC7A1, FXYD2, WNT10B, CRB3, TAX1BP1, PDXDC2P-NPIPB14P, GLMN, NSUN7, ZNF566, SPIN4, BUD23, TMEM161B, TCF25, C11orf71, MORN4, SNAP23, CAPZA1, AGRN, SLC7A5P2, SAC3D1, R3HCC1, CCDC50,
LOC220729, IST1, PPIC, BLOC1S5-TXNDC5, WWP1, NRSN1, ANKS4B, NFE2L3, KRT10-AS1, PRPF38B, PLA2G4F, GLYATL2, PRDM9, NOP9, KIAA1958, SLC6A1, ALOX15B, BAD, ZMYND8, CISD2, MEAF6, MIR128-2, PRDX3, XKR9, WDR24,
UHRF2, ERC1, CHKA, SKP2, NDRG1, CES4A, ZNF773, CARS1, MIR639, PCMTD2, ZNF467, BATF2, PSMB1, ARHGEF28, INSIG1, FAAP100, URB1-DT, NHEG1, RLIM, PRR12, SYTL3, SCFD2, PDF, TAF15, MIR32,
LOC148413, RALYL, LHFPL3, SNORD45A, SDHAF3, IDH3G, SAXO6, PPIB, RCC1, MALSU1, TOMM40, IDH3A, SIX1, MTNAP1, PRELID1, POLR2H, IL1RN, SOFU1, NETO2, ADISSP, RNU4ATAC, URM1, MESTIT1, LRRC47, SP5,
ZNF407, ASTE1, PIM1, DDAH2, TMED4, IREB2, PGBD2, VEGFD, CDC7, C11orf24, RNF25, AIM2, CCDC186, FBXO5, MLH3, SNORD12C, ZNF707, KIF27, MAP3K5, LOC100507634, CCT3, TATDN1, INTS5, F13A1, PITPNC1,
CLEC12B, ZFHX3, SUZ12P1, CPSF4, PDGFA, FRYL, RRAGB, CNP, ALG8, MIR654, TMEM263, FREM1, ATP5MF-PTCD1, DNAJC30, ABI2, PCCA, CCNA2, CILK1, MIR4651, CCDC148, FRG1BP, ARL4D, FMC1, MRPL4, MBD4,
MDP1, ALAD, HNRNPA2B1, FHDC1, C10orf88, PRKAR1B, KLHDC9, GRHL3, SNORD81, RAB23, ANKRD50, MIA2, RNF168, H2AC2P, NUSAP1, CPSF7, EIF4EBP1, AHSA2P, MIR573, RMND1, SLC30A6, TSR3, SH3GLB1, SNORD113-9, APH1B,
DCAF16, MNX1, MIR4515, CD9, EXOSC5, DDX47, SDC4, RGS16, DIS3L, MRPS34, MIR4276, ZNF726, PPIEL, ACTR3C, RDH10, BMP2, TARP, MIR1469, HYAL4, EIF1AD, RBIS, RAD23B, COMMD7, KMT2C, PPA2,
EIF4A1, ZNF621, RTN3, ACOT13, RPL13A, MARVELD3, TNFRSF6B, NAA35, SH2D7, MIR4658, EIF2B3, ZNF263, PLAAT1, TBX22, MIR210HG, FAM219B, THAP2, TSPAN3, FITM1, RIN3, RGL2, LYPLA2, TFPI, GCOM1, RTN4,
SIDT1, UXT, IK, TAB2, FAM218A, MND1, BLZF1, DCK, LRRTM3, TIMM29, SEPTIN10, SH3BGRL, FIZ1, NFATC3, GIPC2, LRRN3, CTTN, PTPN22, HABP2, PTK6, SAMD13, TBC1D5, ANKRD20A9P, TMPRSS11F, FGL1,
MEF2D, TMEM106A, MC5R, CDC14A, TRA2B, PTGR1, RPL10, PIGF, TRMT10C, ETV4, MYOC, SPNS1, GDAP2, SETBP1, DPYD, SH3BGRL3, COPS7B, PINX1, LINC00261, SRRM1, CCR5, PEX11G, ZNF44, MIR1207, FBXO15,
BPIFA4P, KLHL18, GXYLT1, DPM1, SMG1, DAZAP2, FBXW4, SENP3, HSPB1, POLD1, TMEM178A, LAMB2, GSR, GLB1L3, LOC641367, TLCD2, PTGR2, PM20D2, KLF13, WBP11, FAM194C, RNF141, PHF2, VPS13C, NSG1,
NR2C2, AGAP3, CAPNS1, TMEM248, MIR26A1, TCTN3, GDF9, PIGP, TNPO3, PPP3R1, TCIRG1, OSBP, HROB, PAICS, RSF1, RAB20, CMTM8, ZCCHC8, PTP4A2, CDK5, CCT5, EPB41L5, PBX3, INO80C, MUCL1,
ADORA3, DTNB, BIVM, SHC2, CPNE8, CACNG6, CSF1, ALDH1A3, AFF4, SNORA17B, LOC729506, DACT1, FLJ42393, GCG, C1orf122, UBE2E1, MZT2A, ADAMTSL1, HIRA, LURAP1L, MAST4, C9orf163, PLA2G6, SECISBP2, MIR326,
MIR938, IFIT5, AAR2, LOC100128531, CELF3, RPF1, C10orf90, EIF3E, MIR130B, TNP1, NAA38, CEP192, SNORA3A, PFKFB1, MIR4794, MIR1915, MIR1284, JMJD4, TP53TG5, EIF3M, RBBP7, UBOX5, ZNF674, ZFAND2A, HNRNPD,
TSPYL4, MDGA1, TMEM43, PPP1R14D, BRMS1L, EGFEM1P, TLE3, APEX1, EN1, ANKRD54, QSER1, GBA1, SERTAD3, SPATA6, IKZF3, RPL11, CEP126, ZSCAN26, SLC41A2, CDPF1, ACBD4, HDLBP, H4C9, HPS5, FSD1L,
DIABLO, IER5L, NEU1, PHF5A, TOMM7, FBXO8, KLHL41, CCL15, POLG2, RGS13, ZBTB11, MTHFR, PVR, CDC25B, PARP4, SLCO4A1, PDE3A, COX11, SPMIP10, KRT24, UNC79, SLC39A3, FNTB, CLMP, MUL1,
RAD9A, CDC25A, KIF26A, KATNAL1, SNORD63, PCK2, MIR3678, NSUN2, SLC36A4, FRA10AC1, PPP2R5A, LOC100506497, ZNF580
